Organism: Danio rerio
Source: ZFIN single-gene phenotypes, by affected structure or process
Aspect: biological process

Genes whose perturbation gives this phenotype (3):
- vcla (vinculin a): (increased duration) WT + MO1-vcla ZDB-PUB-140624-5
- slc4a3 (solute carrier family 4 member 3): (process quality) AB + MO1-slc4a3 ZDB-PUB-171124-1
- tmem161b (transmembrane protein 161B): (increased duration) tmem161b<uq4ks/+> ZDB-PUB-210220-2

Further genes annotated to more specific terms (7):
prrx1a, spen, pkd2, cand1, mcu, kcnh6a, neurl1aa

Phenotype: cardiac muscle cell action potential
An action potential that occurs in a cardiac muscle cell.
Identifier: GO:0086001
Parent terms: is a action potential
Child terms with annotated genes: cardiac muscle cell action potential involved in contraction (5); membrane repolarization during cardiac muscle cell action potential (1); AV node cell action potential (3)
